Organism: Caenorhabditis elegans
Source: WormEnrichr library Coexpression Predicted GO Cellular Component 2018
Set type: genes predicted for the term from their co-expression with genes already linked to it

Genes (149):
best-14, nhr-69, F25E2.3, klp-4, prx-13, kgb-1, tmem-135, cpz-2, ncr-1, mdh-1, T20B3.1, prx-6, tsp-1, C26B9.5, aagr-2, vhp-1, paf-2, acdh-7, icl-1, F56F10.1, adah-1, lonp-2, fshr-1, aagr-1, tsp-2,
hpd-1, C15B12.1, ZK1290.5, atf-4, smp-2, gpa-12, tre-3, F47E1.2, vem-1, mak-1, acox-3, gsnl-1, F59F5.3, trak-1, cpt-2, D2030.2, ets-9, glc-1, nhr-80, acox-1.4, best-5, sir-2.2, hmit-1.3, gbh-2, C15B12.8,
B0395.3, R07E3.1, lec-5, Y70G10A.3, hpo-6, prx-5, R11F4.1, dhp-1, pmt-1, sta-2, ctl-2, Y105C5A.24, D2021.4, Y32F6B.1, acdh-10, fat-6, gpd-2, lbp-5, smd-1, pck-2, anmt-3, cpt-4, gstk-1, ges-1, pqn-24,
F58A6.1, F53C11.1, elt-7, amph-1, dhs-28, hacl-1, fard-1, B0228.7, pgp-9, acox-1.6, sgk-1, K02D10.1, cytb-5.1, gst-42, jun-1, klf-1, mecr-2, daf-22, mdl-1, kmo-1, bar-1, pacs-1, pmk-3, glo-1, eppl-1,
gad-3, aman-3, ctl-1, sulp-2, C18B2.4, C31H2.4, gpd-3, Y51A2D.13, Y87G2A.2, pgph-3, nlt-1, pqm-1, dao-3, hrg-1, gas-1, dhs-3, ech-8, Y12A6A.1, C18H7.11, argn-1, C34H4.1, C26C6.9, fbp-1, T19D12.4, sma-6,
R09F10.1, dcar-1, asp-4, Y25C1A.13, fut-1, F35F10.1, nhr-8, sma-10, cpt-5, gta-1, sulp-8, Y53F4B.39, asm-2, dif-1, dgat-2, C17C3.1, acox-1.1, Y38F2AR.12, maa-1, pyc-1, ZC190.4, aco-1, maoc-1, egl-44

Gene set: peroxisomal part (GO:0044439)
